Set: colorless urine
Species: Mus musculus (genes given as human orthologs)
Database: Harmonizome dataset MPO Gene-Phenotype Associations
Description: absence of the usual straw-coloration of the urine (Mammalian Phenotype Ontology, MP_0011413)
Link: http://www.informatics.jax.org/searches/Phat.cgi?id=MP:0011413
Set type: phenotype
Association: gene-phenotype associations from phenotyping studies of knockout mice
Measurement: association by various assays depending on phenotype

Genes (7):
AGA, APRT, AQP2, CYS1, PDSS2, TTC7A, VAMP8
